Set: Neonatal Death
Species: Homo sapiens
Database: Harmonizome dataset DisGeNET Gene-Phenotype Associations
Description: Death within the first 28 days of life. (Human Phenotype Ontology, HP_0003811)
Link: https://www.disgenet.org/browser/0/1/0/C0410916
Set type: phenotype
Association: gene-phenotype associations curated from genetic association studies
Measurement: genetic association by data aggregation from genome-wide association and other genetic association studies

Genes (26):
FBN2, GALT, POMGNT2, CEP290, WDR81, KCNMA1, INTU, NDUFB11, HSPG2, FAM20C, ETFDH, SPDL1, PIP5K1C, GLE1, MBTPS2, FOXF1, LBR, DSP, FLNB, TXNDC15, FGFR3, GLI3, ETFB, KIAA0586, ETFA,
GBA1
